Organism: Danio rerio
Source: Gene Ontology annotations
Aspect: molecular function
Evidence codes: IBA biological aspect of ancestor; IEA electronic annotation

Genes annotated directly (3):
- kif1ab (kinesin family member 1Ab): enables, IEA; IBA
- kif1aa (kinesin family member 1Aa): enables, IEA
- kif1b (kinesin family member 1B): enables, IEA

Genes annotated directly: enables, IBA (6):
- kif11 (kinesin family member 11)
- kif16bb (kinesin family member 16Bb)
- kif17 (kinesin family member 17)
- kif5aa (kinesin family member 5A, a)
- kif5c (kinesin family member 5C)
- stard9 (StAR-related lipid transfer (START) domain containing 9)

GO term: plus-end-directed microtubule motor activity
A motor activity that generates movement along a microtubule toward the plus end, driven by ATP hydrolysis.
Identifier: GO:0008574
Synonyms: ATP-dependent microtubule motor activity, plus-end-directed; ATP-dependent plus-end-directed microtubule motor activity; microtubule motor activity, plus-end-directed; plus-end-directed ATP-dependent microtubule motor activity
Parent terms: is a microtubule motor activity
